TG(18:3(6Z,9Z,12Z)/22:2(13Z,16Z)/22:2(13Z,16Z))
Homo sapiens, Harmonizome dataset HMDB Metabolites of Enzymes

Link: http://www.hmdb.ca/metabolites/HMDB53129
Set type: metabolite
Association: protein-metabolite associations by manual literature curation
Measurement: association by literature curation

Genes (34):
CPT2, LIPE, DGAT2, DGAT1, APOA4, PNPLA4, PLB1, CPT1A, LIPA, MOGAT1, LIPC, MTTP, MOGAT2, LPL, APOA5, PNLIPRP1, MOGAT3, APOC3, CD36, PNPLA3, PNLIP, CEL, P4HB, APOA1, LIPF,
LIPG, APOE, MGLL, PNLIPRP2, CES1, APOB, CETP, SLC27A1, CPT1B
